# glycosylceramidase activity

Organism: Rattus norvegicus
Source: Gene Ontology annotations
Aspect: molecular function
Evidence codes: IBA biological aspect of ancestor; ISO sequence orthology

Catalysis of the reaction: glycosyl-N-acylsphingosine + H2O = a sugar + N-acylsphingosine.

Genes annotated directly (1):
- Gba3 (glucosylceramidase beta 3): enables, IBA; ISO

Further genes annotated to more specific terms (4):
Galc, Gba1, Gba2, Lct

Identifier: GO:0017042
Parent terms: is a hydrolase activity, hydrolyzing O-glycosyl compounds
Child terms with annotated genes: galactosylceramidase activity (5); glucosylceramidase activity (4)
